Organism: Rattus norvegicus
Source: Gene Ontology annotations
Aspect: cellular component
Further genes annotated only to more specific terms: 350
Evidence codes: IBA biological aspect of ancestor; IDA direct assay; IEA electronic annotation; ISO sequence orthology; ISS sequence or structural similarity

Genes annotated directly (33):
- Actr3 (actin related protein 3): located in, IDA PMID:22319661; IEA; ISO
- Adgrl3 (adhesion G protein-coupled receptor L3): is active in, IBA | located in, ISS; ISO
- Ajuba (ajuba LIM protein): located in, IDA PMID:12417594; IEA; ISO
- Amtn (amelotin): is active in, IBA | located in, IDA PMID:16787391; IEA; ISO
- Cdc42bpa (CDC42 binding protein kinase alpha): located in, IDA PMID:9418861
- Cdc42bpb (CDC42 binding protein kinase beta): located in, ISS
- Ceacam1 (CEA cell adhesion molecule 1): located in, IDA PMID:17623671; ISS; ISO
- Ctnna1 (catenin alpha 1): located in, IDA PMID:15197645; IEA; ISO
- Dbn1 (drebrin 1): located in, IDA PMID:22319661; ISO
- Dlg4 (discs large MAGUK scaffold protein 4): located in, IDA PMID:26595655
- Dsg1 (desmoglein 1): colocalizes with, IEA | located in, ISO
- F11r (F11 receptor): located in, IDA PMID:18506084; IEA
- Fgfr4 (fibroblast growth factor receptor 4): colocalizes with, ISS | located in, ISO
- Fndc1 (fibronectin type III domain containing 1): located in, IDA PMID:19723622
- Gria1 (glutamate ionotropic receptor AMPA type subunit 1): located in, IDA PMID:26595655
- Hpn (hepsin): located in, ISS (part of spiral ganglion neuron); ISO
- Ilk (integrin-linked kinase): located in, IDA PMID:11133699
- Itga5 (integrin subunit alpha 5): colocalizes with, IEA | located in, ISO
- Itgb1 (integrin subunit beta 1): located in, IDA PMID:11133699; IEA
- Jup: located in, IDA PMID:12478657; ISO
- Kirrel1 (kirre like nephrin family adhesion molecule 1): is active in, IBA | located in, IDA PMID:12646566; IEA; ISO
- Lin7b (lin-7 cell polarity scaffold B): is active in, IBA | located in, IDA PMID:10362251
- Lin7c (lin-7 cell polarity scaffold C): is active in, IBA | located in, IDA PMID:10362251; IEA; ISO
- Pak1 (p21 (RAC1) activated kinase 1): located in, ISS; IEA; ISO
- Pard3 (par-3 family cell polarity regulator): located in, IDA PMID:18082612; IDA PMID:18550519; IEA; ISO
- Pdzd2 (PDZ domain containing 2): located in, IDA PMID:10896674
- Poldip2 (DNA polymerase delta interacting protein 2): located in, IDA PMID:17623671
- Ptprm (protein tyrosine phosphatase, receptor type, M): is active in, ISO | located in, IEA; ISO
- Scrib (scribble planar cell polarity protein): located in, IDA PMID:17081755; ISO
- Slc2a1 (solute carrier family 2 member 1): located in, IDA PMID:17090404
- Slc5a1 (solute carrier family 5 member 1): located in, IDA PMID:17090404
- Tjp1: located in, IDA (part of kidney cell) PMID:25486565; ISO
- Tjp3: located in, IDA (part of kidney cell) PMID:25486565; ISO

Genes annotated directly: located in, ISO (86):
- Xirp2 (xin actin-binding repeat containing 2)
- Tec (tec protein tyrosine kinase)
- Ncam1 (neural cell adhesion molecule 1)
- Nphp1 (nephrocystin 1)
- Aqp7 (aquaporin 7)
- Nectin2 (nectin cell adhesion molecule 2)
- Cdh2 (cadherin 2)
- Capza1 (capping actin protein of muscle Z-line subunit alpha 1)
- Tjp2
- Sv2a (synaptic vesicle glycoprotein 2a)
- Ptprk (protein tyrosine phosphatase, receptor type, K)
- Skap1 (src kinase associated phosphoprotein 1)
- Adam17 (ADAM metallopeptidase domain 17)
- Vcl (vinculin)
- Actn1 (actinin, alpha 1)
- Col13a1 (collagen type XIII alpha 1 chain)
- Aqp4 (aquaporin 4)
- Rho (rhodopsin)
- Sdccag8 (SHH signaling and ciliogenesis regulator SDCCAG8)
- Lck (LCK proto-oncogene, Src family tyrosine kinase)
- Actb (actin, beta)
- Tek (TEK receptor tyrosine kinase)
- Fabp7 (fatty acid binding protein 7)
- App (amyloid beta precursor protein)
- Akt1 (AKT serine/threonine kinase 1)
- Flrt1 (fibronectin leucine rich transmembrane protein 1)
- Ngfr (nerve growth factor receptor)
- Ocln (occludin)
- Aqp3 (aquaporin 3 (Gill blood group))
- Carmil2 (capping protein regulator and myosin 1 linker 2)
- Gja1
- Plcg1 (phospholipase C, gamma 1)
- Shroom2 (shroom family member 2)
- Rab13 (RAB13, member RAS oncogene family)
- Wasf2 (WASP family member 2)
- Twf1 (twinfilin actin-binding protein 1)
- Ptpn6 (protein tyrosine phosphatase, non-receptor type 6)
- Pacsin2 (protein kinase C and casein kinase substrate in neurons 2)
- Cd2 (Cd2 molecule)
- Grb2 (growth factor receptor bound protein 2)
- Krit1 (KRIT1, ankyrin repeat containing)
- Gjb3
- Cxadr (CXADR cell adhesion molecule)
- Arhgef6 (Rac/Cdc42 guanine nucleotide exchange factor 6)
- Trpc4 (transient receptor potential cation channel, subfamily C, member 4)
- Pecam1 (platelet and endothelial cell adhesion molecule 1)
- Grhl2 (grainyhead-like transcription factor 2)
- Mylk (myosin light chain kinase)
- Def6 (DEF6 guanine nucleotide exchange factor)
- Dlg3 (discs large MAGUK scaffold protein 3)
- Ctnnd1 (catenin delta 1)
- Sgca (sarcoglycan, alpha)
- Gab1 (GRB2-associated binding protein 1)
- Specc1l (sperm antigen with calponin homology and coiled-coil domains 1-like)
- Pdxp (pyridoxal phosphatase)
- Jam3 (junctional adhesion molecule 3)
- Actg1 (actin, gamma 1)
- Krt8 (keratin 8)
- Map2k2 (mitogen activated protein kinase kinase 2)
- Stx2 (syntaxin 2)
- P2rx7 (purinergic receptor P2X 7)
- Epb41l3 (erythrocyte membrane protein band 4.1-like 3)
- Clic4 (CLIC family member 4)
- Cd3e (CD3 epsilon subunit of T-cell receptor complex)
- Pikfyve (phosphoinositide kinase, FYVE-type zinc finger containing)
- Cadm3 (cell adhesion molecule 3)
- Cdc42 (cell division cycle 42)
- Actg1l1 (actin, gamma 1 like 1)
- Pik3r1 (phosphoinositide-3-kinase regulatory subunit 1)
- Prkcd (protein kinase C, delta)
- Itk (IL2-inducible T-cell kinase)
- Kit (KIT proto-oncogene receptor tyrosine kinase)
- Itga4 (integrin subunit alpha 4)
- Dlg1 (discs large MAGUK scaffold protein 1)
- Slc2a2 (solute carrier family 2 member 2)
- Rpgrip1l (Rpgrip1-like)
- Cxcr4 (C-X-C motif chemokine receptor 4)
- Pkp3 (plakophilin 3)
- Cd2ap (CD2-associated protein)
- Vav1 (vav guanine nucleotide exchange factor 1)
- Tiam1 (TIAM Rac1 associated GEF 1)
- Nectin3 (nectin cell adhesion molecule 3)
- Cldn2 (claudin 2)
- Esam (endothelial cell adhesion molecule)
- Actn4 (actinin alpha 4)
- Stx3 (syntaxin 3)

Genes annotated directly: located in, IEA; ISO (56):
Add3, Afdn, Cdh24, Cdh5, Cfl1, Cldn1, Cldn18, Cldn3, Cldn4, Cldn5, Cops3, Coro1a, Csk, Dag1, Dsc3, Dsg3, Dsp, Ect2, Eppk1, Fat1, Flna, Flot1, Flrt3, Frs2, Fzd4,
Heg1, Iqgap1, Iqgap3, Itgal, Itgb3, Jcad, Lama1, Lat, Lcp2, Mlc1, Myh2, Nck1, Nphp4, Nphs2, Pak2, Pcdh12, Pkp2, Pkp4, Plekha7, Prkcg, Prkch, Prkd1, Ptk7, Ptprj, Ptpru,
Sh3kbp1, Themis, Vangl2, Was, Wdr1, Zap70

Genes annotated directly: located in, ISS; ISO (18):
Ahi1, Apold1, Cadm1, Cd53, Cdh1, Ctnnb1, Dnmbp, Flrt2, Fscn1, Mapk15, Micall2, Plekhg5, Prkcz, Rap1b, Rapgef2, Src, Tenm2, Yap1

Genes annotated directly: is active in, IBA | located in, IEA; ISO (6):
Tmem47, Hepacam, Magi1, Rasip1, Kirrel2, Usp53

Genes annotated directly: is active in, IBA (13):
Epb41l1, Perp, Pals2, Kirrel3, Tgfb1i1, Lin7a, Epb41l2, Magi2, Mpp2, Nphs1, Mpp3, Cdh23, Mpp7

Genes annotated directly: is active in, IBA | located in, ISO (7):
Myadm, Magi3, Des, Lims1, Pxn, Cask, Igsf11

Genes annotated directly: located in, IEA (4):
- Ctnnal1 (catenin alpha-like 1)
- Vinac1 (vinculin/alpha-catenin family member 1)
- Jam2 (junctional adhesion molecule 2)
- Ctnna3 (catenin alpha 3)

GO term: cell-cell junction
A cell junction that forms a connection between two or more cells of an organism; excludes direct cytoplasmic intercellular bridges, such as ring canals in insects.
Identifier: GO:0005911
Synonyms: intercellular junction
Parent terms: is a anchoring junction
Child terms with annotated genes: adherens junction (171); fascia adherens (13); gap junction (31); desmosome (30); paranodal junction (11); filtration diaphragm (10); apical junction complex (165); cell-cell contact zone (106); intercellular canaliculus (10); apical ectoplasmic specialization (5); basal ectoplasmic specialization (3); tight junction (147)
